# thrombocytopenia 10

Organism: Homo sapiens
Source: GenCC gene-disease validity submissions

Genes (1):
- PTPRJ (protein tyrosine phosphatase receptor type J): limited (autosomal recessive, Ambry Genetics); limited (autosomal recessive, ClinGen) PMID:19246339 PMID:20345711; moderate (autosomal recessive, PanelApp Australia) PMID:30591527

Identifier: MONDO:0957578
